Gene set: nucleotide biosynthetic process (GO:0009165)
Species: Danio rerio
Database: FishEnrichr library GO Biological Process 2018
Set type: genes annotated to a Gene Ontology biological process

Genes (17):
- gart (phosphoribosylglycinamide formyltransferase)
- gc2 (guanylyl cyclase 2)
- gucy2ca (guanylate cyclase 2Ca)
- gucy2d (guanylate cyclase 2D, retinal)
- gucy2f (guanylate cyclase 2F, retinal)
- gucy2g (guanylate cyclase 2g)
- npr1a (natriuretic peptide receptor 1a)
- npr2 (natriuretic peptide receptor 2)
- prps1a (phosphoribosyl pyrophosphate synthetase 1A)
- prps1b (phosphoribosyl pyrophosphate synthetase 1B)
- prpsap1 (phosphoribosyl pyrophosphate synthetase-associated protein 1)
- prpsap2 (phosphoribosyl pyrophosphate synthetase-associated protein 2)
- rrm1 (ribonucleotide reductase M1 polypeptide)
- rrm2 (ribonucleotide reductase M2 polypeptide)
- rrm2b (ribonucleotide reductase M2 b)
- si:ch73-139e5
- si:dkey-37g12
